Organism: Mus musculus
Source: MSigDB 2026.2.Mm, GO molecular function

Members (126):
Wfdc2 Wfdc15b Serpine1 Itih6 Serpinf2 Serpinb9g Pcsk1n Spink4 Serpina3j Serpina3g Spint4 Serpinb6a Col28a1 Gm36368 Aplp2 Serpini1 Crim1 Serpina12 Serpina3m Slco5a1 Serpinb9 Hrg Anxa2 Wfdc11 Wfdc12
Slpi Serpinb9f Serpinb1a Serpina3n Serpina1f Gm10267 Serpinb11 Serpinb6d Serpina3i Wfdc9 Spint1 Spink10 Serpina7 Eppin Slco1a8 Serping1 Agt Serpinh1 Itih3 Serpinb9b Itih5 Serpina16 Tfpi2 Wfdc15a Serpinb1c
Serpina3a Wap Spink12 Papln Spink6 Itih1 Serpina1a Serpina6 Col6a3 Serpina5 Wfdc16 Serpinc1 Slco6d1 Serpinb6e Serpina11 Fst Serpinb9e Wfdc21 Serpina3k Spink5 Tfpi Serpinb6c Serpinb5 Serpind1 Itih2
Serpinb12 Wfdc6b Furin Serpina9 Serpina1b Wfdc6a Spint5 Serpina10 Serpinb9h Serpina1c Serpinb3a Spint3 Serpina3b Serpinf1 Serpinb3d Itih4 Col7a1 Serpini2 Spink14 Spink1 Wfdc8 A2m Wfdc13 Serpinb6b Serpinb7
Wfikkn2 Serpinb3b Mansc4 Serpinb1b Serpina3f Serpinb13 Spink2 Serpine3 Wfdc3 Wfdc18 Serpinb9c Serpina3c Spink7 Agrn Ambp Serpina1d Serpina1e Serpine2 Serpinb2 Wfikkn1 Serpinb3c Slco1a7 App Serpinb8 Spint2
Serpinb9d

Gene set: GOMF_SERINE_TYPE_ENDOPEPTIDASE_INHIBITOR_ACTIVITY
serine-type endopeptidase inhibitor activity
Exact source: GO:0004867
